Gene list: negative regulation of glial cell apoptotic process
Species: Homo sapiens
Database: Harmonizome dataset GO Biological Process Annotations
Description: Any process that stops, prevents, or reduces the frequency, rate, or extent of glial cell apoptotic process. (Gene Ontology, GO_0034351)
Link: http://amigo.geneontology.org/amigo/term/GO:0034351
Set type: biological process
Association: gene-biological process associations from curated gene annotations
Measurement: association by literature curation

Genes (7):
CCL2, GAS6, PRKCA, PRKCD, PRKCH, PRKCI, TRAF2
